# meiotic chromosome condensation

Organism: Canis lupus familiaris
Source: Gene Ontology annotations
Aspect: biological process
Evidence codes: IBA biological aspect of ancestor; IEA electronic annotation

Compaction of chromatin structure prior to meiosis in eukaryotic cells.

Genes annotated directly (3):
- NCAPD2 (non-SMC condensin I complex subunit D2): involved in, IBA; IEA
- NCAPD3 (non-SMC condensin II complex subunit D3): involved in, IBA; IEA
- NCAPH2 (non-SMC condensin II complex subunit H2): involved in, IBA; IEA

Identifier: GO:0010032
Synonyms: chromosome condensation involved in meiotic cell cycle
Parent terms: is a chromosome condensation; is a chromosome organization involved in meiotic cell cycle
